# RNA polymerase II, core complex

Organism: Nakaseomyces glabratus CBS 138
Source: Gene Ontology annotations
Aspect: cellular component
Evidence codes: IEA electronic annotation

RNA polymerase II, one of three nuclear DNA-directed RNA polymerases found in all eukaryotes, is a multisubunit complex; typically it produces mRNAs, snoRNAs, and some of the snRNAs. Two large subunits comprise the most conserved portion including the catalytic site and share similarity with other eukaryotic and bacterial multisubunit RNA polymerases. The largest subunit of RNA polymerase II contains an essential carboxyl-terminal domain (CTD) composed of a variable number of heptapeptide repeats (YSPTSPS). The remainder of the complex is composed of smaller subunits (generally ten or more), some of which are also found in RNA polymerases I and III. Although the core is competent to mediate ribonucleic acid synthesis, it requires additional factors to select the appropriate template.

Genes annotated directly (1):
- CAGL0I07799g: part of, IEA

Identifier: GO:0005665
Synonyms: DNA-directed RNA polymerase II, core complex
Parent terms: is a nuclear DNA-directed RNA polymerase complex; part of RNA polymerase II, holoenzyme
